Organism: Arabidopsis thaliana
Source: AGRIS AtRegNet

DAP-seq targets, PMID 27203113 (651):
5PTASE11, A/N-InvD, AAP4, ABCG21, ABCG32, ABCG43, ABIL2, ACC2, ACS5, ADPG1, AFH1, AGL102, AGL41, AGL79, AGP5, AHG1, AHG11, AOS, ARF10, ARFB1A, ASHH3, AT1G02030, AT1G02380, AT1G02660, AT1G04171,
AT1G05280, AT1G09250, AT1G09550, AT1G09750, AT1G11055, AT1G11060, AT1G11340, AT1G11940, AT1G13350, AT1G13780, AT1G17640, AT1G19230, AT1G19840, AT1G21950, AT1G23450, AT1G26916, AT1G26921, AT1G28390, AT1G28815, AT1G29080, AT1G29530, AT1G30590, AT1G31319, AT1G32730, AT1G32763,
AT1G32920, AT1G33440, AT1G33820, AT1G34042, AT1G34418, AT1G34470, AT1G34545, AT1G34580, AT1G35510, AT1G35612, AT1G35745, AT1G35830, AT1G35890, AT1G36150, AT1G36210, AT1G36305, AT1G36320, AT1G36680, AT1G40104, AT1G42480, AT1G42490, AT1G43020, AT1G43030, AT1G43320, AT1G45231,
AT1G47830, AT1G48010, AT1G48080, AT1G48230, AT1G48460, AT1G49180, AT1G49640, AT1G50590, AT1G51310, AT1G52270, AT1G53060, AT1G53633, AT1G54215, AT1G55770, AT1G60900, AT1G61240, AT1G61960, AT1G62330, AT1G62350, AT1G62950, AT1G63040, AT1G64405, AT1G64710, AT1G65070, AT1G65710,
AT1G67626, AT1G68200, AT1G68400, AT1G68526, AT1G68568, AT1G72820, AT1G73602, AT1G74120, AT1G74350, AT1G75000, AT1G75388, AT1G75580, AT1G75880, AT1G77250, AT1G77280, AT1G77650, AT1G78030, AT1G78915, AT1G78930, AT1G79010, AT2G01023, AT2G01250, AT2G02610, AT2G02630, AT2G03300,
AT2G03430, AT2G03955, AT2G04190, AT2G04420, AT2G05812, AT2G05910, AT2G07160, AT2G07704, AT2G08986, AT2G09860, AT2G10256, AT2G10970, AT2G11135, AT2G11140, AT2G11190, AT2G11220, AT2G11522, AT2G11600, AT2G12160, AT2G12408, AT2G12930, AT2G12970, AT2G13115, AT2G13130, AT2G13142,
AT2G13542, AT2G13760, AT2G13975, AT2G13990, AT2G14460, AT2G14520, AT2G14600, AT2G14710, AT2G14760, AT2G14846, AT2G14860, AT2G14870, AT2G14910, AT2G15630, AT2G15815, AT2G17110, AT2G18193, AT2G21430, AT2G21990, AT2G22600, AT2G24660, AT2G25482, AT2G26620, AT2G27080, AT2G30930,
AT2G31370, AT2G33160, AT2G34190, AT2G35200, AT2G35590, AT2G36980, AT2G37700, AT2G37950, AT2G38480, AT2G39430, AT2G39980, AT2G41810, AT2G43030, AT2G43140, AT2G44700, AT2G45610, AT3G03060, AT3G04903, AT3G05675, AT3G07250, AT3G09405, AT3G11100, AT3G13677, AT3G13740, AT3G14220,
AT3G14430, AT3G16750, AT3G17050, AT3G22410, AT3G22421, AT3G22720, AT3G22910, AT3G23170, AT3G24070, AT3G24230, AT3G24840, AT3G26486, AT3G26730, AT3G27180, AT3G27400, AT3G27570, AT3G28220, AT3G28400, AT3G28510, AT3G28780, AT3G28850, AT3G28918, AT3G28990, AT3G29156, AT3G29618,
AT3G29768, AT3G29785, AT3G31420, AT3G31422, AT3G32036, AT3G33055, AT3G33058, AT3G39230, AT3G39935, AT3G41761, AT3G41979, AT3G43520, AT3G43750, AT3G43826, AT3G43870, AT3G44093, AT3G44450, AT3G44820, AT3G44850, AT3G47240, AT3G47800, AT3G48344, AT3G49220, AT3G49930, AT3G49960,
AT3G50230, AT3G50390, AT3G51440, AT3G53890, AT3G56220, AT3G57890, AT3G58250, AT3G59470, AT3G60060, AT3G60150, AT3G60340, AT3G61160, AT3G61660, AT3G61820, AT3G62040, AT3G62160, AT3G62710, AT4G00305, AT4G00350, AT4G01935, AT4G02410, AT4G03480, AT4G03505, AT4G03820, AT4G04392,
AT4G04393, AT4G04426, AT4G04630, AT4G04880, AT4G05136, AT4G05220, AT4G05230, AT4G05460, AT4G06579, AT4G06613, AT4G06700, AT4G06702, AT4G07452, AT4G07693, AT4G08210, AT4G08370, AT4G08460, AT4G08695, AT4G09060, AT4G09432, AT4G09810, AT4G10507, AT4G10603, AT4G10910, AT4G11040,
AT4G11350, AT4G11500, AT4G11690, AT4G11810, AT4G12490, AT4G12940, AT4G13120, AT4G13220, AT4G13230, AT4G13470, AT4G13710, AT4G14190, AT4G14200, AT4G14600, AT4G14780, AT4G15430, AT4G15840, AT4G16140, AT4G16765, AT4G18340, AT4G18670, AT4G19250, AT4G19865, AT4G19970, AT4G22066,
AT4G22635, AT4G22830, AT4G23090, AT4G25635, AT4G26055, AT4G26920, AT4G27597, AT4G29760, AT4G31250, AT4G32800, AT4G37210, AT4G37895, AT4G38650, AT5G01215, AT5G03660, AT5G04060, AT5G06278, AT5G07020, AT5G07980, AT5G09760, AT5G09800, AT5G11240, AT5G11620, AT5G11750, AT5G13181,
AT5G13890, AT5G14650, AT5G14720, AT5G14840, AT5G14890, AT5G14920, AT5G17760, AT5G17900, AT5G19270, AT5G20790, AT5G21110, AT5G21535, AT5G22050, AT5G24370, AT5G25070, AT5G25300, AT5G25820, AT5G25990, AT5G26080, AT5G27760, AT5G27800, AT5G28040, AT5G28065, AT5G28140, AT5G28141,
AT5G28235, AT5G28287, AT5G28500, AT5G28637, AT5G28673, AT5G28675, AT5G28700, AT5G28773, AT5G31770, AT5G31787, AT5G31804, AT5G31821, AT5G32450, AT5G33175, AT5G33395, AT5G35050, AT5G35332, AT5G35690, AT5G35730, AT5G35880, AT5G36903, AT5G37290, AT5G38270, AT5G38350, AT5G39000,
AT5G39200, AT5G40190, AT5G40645, AT5G41110, AT5G41420, AT5G41835, AT5G42591, AT5G43020, AT5G43190, AT5G43822, AT5G44572, AT5G45360, AT5G45640, AT5G45715, AT5G46080, AT5G46310, AT5G49860, AT5G50120, AT5G50290, AT5G51180, AT5G51740, AT5G53500, AT5G54130, AT5G56747, AT5G57700,
AT5G57747, AT5G58620, AT5G58680, AT5G60990, AT5G61345, AT5G64010, AT5G64541, AT5G64600, AT5G64640, AT5G65170, AT5G66790, AT5G67430, ATBFRUCT1, ATCS, ATCSLB05, ATG8B, ATG8H, AtIPCS2, ATL2, ATRER1A, BASS2, BAT5, BETA-OHASE 1, BLH3, BNQ2,
BSU1, BT2, BTI2, bZIP4, bZIP44, BZIP61, CAT6, CCB4, CDF2, CIPK18, CMPG2, COBL2, CPK31, CRCK2, CRK3, CRR2, CRU2, CSLB06, CWINV2, CYP38, CYP71B5, CYP71B6, DAD1, DCI1, DFD,
DIR6, EDF3, ELF4-L1, EMB1303, EMB2745, ERF38, ESE3, ESP, EXO70H3, FAD3, FLA13, FLK, FMO, GALS2, GATA7, GATL6, GC6, GH9B6, GLR2.4, GLX2-1, GR-RBP1, GRL, HB21, HB25, HDA7,
HDG1, HEME1, HKL1, HMGB5, HMGB6, HPL1, HPT1, HSF3, HSL2, ICK1, IGPD, ILA, IMPA-5, IRE1-1, IRX12, J20, JP630, KCS18, KUP6, LAC12, LCR12, LCR37, LCR82, Lhca5, LHY,
LIL3:1, LIP1, LPA3, LPA66, LSH1, LSH2, LYM3, MAPKKK14, MBD02, MCM9, MED9, MEE51, MEE62, MGP2, MIND, MIR396b, MIR838, MIR869, MLO9, MMD1, MP, MPK11, MPK17, MPK19, MSP2,
MUG1, MYB104, MYB110, MYB3, MYB73, MYB77, NADK1, NAMT1, NCED4, NCED6, NPH4, NRPB7, NTL8, OBP1, OMT1, OPT7, OPT8, ORG4, PAP10, PAP16, PAP6, PCN, PG2, PGDH, PGR5,
PHI-1, PHT1;4, PIPK10, PKS4, PMH1, POLA2, POLGAMMA1, PRA7, PRS3, PSF2, PTAC6, PTR2, PUB24, PUM7, PUP19, PUX4, QUA3, Rap2.6L, RAV1, RECQSIM, RGL3, RKD1, RLK, RLP57, RPT1A,
SCAB1, SCD1, scpl36, scpl39, SCRL15, SCRL21, SDH2-1, SERPIN1, SGP2, SHM1, SK41, SKP1, SMAP2, SNOR105, SNRK2.10, SOS3, SUC9, TAT7, TBL2, TED7, TES, TET14, TFL1, TGG2, TPK4,
TRP1, TT2, TTG2, TTL, TTN5, TUB8, ty2, TYRDC, UBP19, UCN, UGD2, UGT72E2, UGT72E3, UMAMIT1, VFB1, VHA-A1, VIN3, WAKL4, WAKL6, WNK1, WRKY32, WRKY48, XTH12, XTH31, ZFP1,
ZPR1

Transcription factor: MYB101 (AT2G32460)
